Compound: baricitinib
Species: Homo sapiens
Database: DrugCentral

Targets (7):
- JAK2 (Janus kinase 2): inhibitor; mechanism of action; pIC50 8.244; kinase
- GAK (cyclin G associated kinase): inhibitor; pKd 6.87; kinase
- JAK3 (Janus kinase 3): pIC50 6.1; kinase
- JAK1 (Janus kinase 1): inhibitor; mechanism of action; pIC50 8.229; kinase
- TYK2 (tyrosine kinase 2): inhibitor; pIC50 7.276; kinase
- BMP2K (BMP2 inducible kinase): inhibitor; pKd 7.4; kinase
- AAK1 (AP2 associated kinase 1): inhibitor; pKd 7.77; kinase
